# osteoclast maturation

Organism: Canis lupus familiaris
Source: Gene Ontology annotations
Aspect: biological process
Evidence codes: IEA electronic annotation

A developmental process, independent of morphogenetic (shape) change, that is required for an osteoclast cell to attain its fully functional state. An osteoclast is a specialized phagocytic cell associated with the absorption and removal of the mineralized matrix of bone tissue, and which typically differentiates from monocytes.

Genes annotated directly (1):
- P2RX5 (purinergic receptor P2X 5): involved in, IEA

Identifier: GO:0036179
Parent terms: is a cell maturation; part of osteoclast development
